Organism: Mus musculus
Source: Mouse Genome Informatics, Mammalian Phenotype annotations of single-gene genotypes

Genes whose perturbation gives this phenotype (4):
- Cidea (cell death-inducing DNA fragmentation factor, alpha subunit-like effector A): Cidea<tm1Pli>/Cidea<tm1Pli> PMID:24636991
- Sod1 (superoxide dismutase 1, soluble): Sod1<tm1Leb>/Sod1<tm1Leb> PMID:25036096
- Hr (Hr, lysine demethylase and nuclear receptor corepressor): Hr<rh>/Hr<rh> PMID:2458328
- Awat2 (acyl-CoA wax alcohol acyltransferase 2): Awat2<tm1.2Golc>/Awat2<tm1.2Golc> PMID:32851726; Awat2<tm1.2Golc>/Y PMID:32851726

Phenotype: abnormal Meibomian gland acinus morphology
any structural anomaly of the sac-like structures comprising the sebaceous glands located at the rim of the eyelids and responsible for producing sebum
Identifier: MP:0009935
Synonyms: abnormal meibomian gland acini
Parent terms: is a abnormal Meibomian gland morphology
